RNA polymerase II transcription corepressor activity (GO:0001106)
Caenorhabditis elegans, WormEnrichr library Coexpression Predicted GO Molecular Function 2018

Set type: genes predicted for the term from their co-expression with genes already linked to it

Genes (83):
- zfp-1 (Zinc finger protein zfp-1)
- ldb-1 (LIM domain-binding protein 1;LIM interaction domain-containing protein)
- pig-1 (Maternal embryonic leucine zipper kinase)
- ebax-1 (SWIM-type domain-containing protein)
- asd-1 (RRM domain-containing protein)
- lat-1 (Latrophilin-like protein 1)
- epg-7 (Autophagy-related protein 11 C-terminal domain-containing protein)
- vab-15 (Homeobox protein vab-15)
- syd-2 (Liprin-alpha)
- csk-1 (Serine-threonine/tyrosine-protein kinase catalytic domain-containing protein;Tyrosine-protein kinase csk-1)
- src-1 (Tyrosine protein-kinase src-1)
- ssl-1 (Helicase ssl-1)
- cht-1 (putative endochitinase)
- ani-1 (Anillin-like protein 1)
- swan-1 (WD_REPEATS_REGION domain-containing protein)
- inx-2 (Innexin-2)
- elt-1 (GATA-type domain-containing protein;Transcription factor elt-1)
- magi-1 (Guanylate kinase;Membrane-associated guanylate kinase, WW and PDZ domain-containing protein 2;PDZ domain-containing protein)
- wnk-1 (Serine/threonine-protein kinase WNK)
- cdc-14 (Tyrosine-protein phosphatase cdc-14)
- R09E10.5 (uncharacterized protein)
- mel-11 (cGMP-dependent protein kinase interacting domain-containing protein)
- pop-1 (Protein pop-1)
- sup-26 (RRM domain-containing protein)
- gex-2 (Cytoplasmic FMR1-interacting protein homolog)
- unc-71 (Disintegrin and metalloproteinase domain-containing protein unc-71)
- hmp-1 (Alpha-catenin-like protein hmp-1;Vinculin)
- sam-10 (Single-stranded DNA-binding protein homolog sam-10)
- lsy-12 (Histone acetyltransferase lsy-12)
- pbrm-1 (Bromo domain-containing protein;HMG box domain-containing protein)
- hst-3.2 (Sulfotransferase domain-containing protein)
- cfz-2 (Frizzled-2)
- sli-1 (E3 ubiquitin-protein ligase CBL)
- mep-1 (MOG interacting and ectopic P-granules protein 1)
- cdc-25.2 (M-phase inducer phosphatase;M-phase inducer phosphatase cdc-25.2)
- vab-1 (Ephrin receptor 1)
- mec-8 (RRM domain-containing protein)
- egl-27 (Egg-laying defective protein 27;GATA-type domain-containing protein)
- srgp-1 (Rho-GAP domain-containing protein)
- hmg-1.2 (High mobility group protein 1.2)
- chd-3 (Chromodomain-helicase-DNA-binding protein 3 homolog)
- sor-1 (Sop-2-related protein 1)
- prp-8 (Pre-mRNA-splicing factor 8 homolog)
- grdn-1 (Girdin homolog)
- nsy-1 (Mitogen-activated protein kinase kinase kinase nsy-1;mitogen-activated protein kinase kinase kinase)
- cec-4 (Chromo domain-containing protein cec-4)
- zen-4 (Kinesin-like protein)
- set-16 (PHD-type domain-containing protein)
- efn-4 (Ephrin-4)
- rbr-2 (Lysine-specific demethylase rbr-2)
- cam-1 (Tyrosine-protein kinase receptor cam-1)
- eya-1 (Protein phosphatase eya-1)
- peli-1 (Protein pellino)
- cdl-1 (Histone RNA hairpin-binding protein)
- hrpa-1 (Heterogeneous nuclear ribonucleoprotein A1)
- let-418 (Protein let-418)
- sdc-3 (Zinc finger protein sdc-3)
- jmjd-2 (Lysine-specific demethylase 4)
- sop-2 (Polycomb protein sop-2;SAM domain-containing protein)
- myrf-2 (Myelin regulatory factor homolog 2, N-terminal)
- ced-4 (Cell death protein 4)
- sup-17 (Disintegrin and metalloproteinase domain-containing protein 10 homolog)
- ceh-44 (Homeobox protein cut-like ceh-44)
- daf-3 (Smad protein daf-3)
- ptp-3 (Tyrosine-protein phosphatase Lar-like;protein-tyrosine-phosphatase)
- hlh-2 (Helix-loop-helix protein hlh-2)
- dlg-1 (Disks large homolog 1)
- alg-2 (Protein argonaute-1)
- snx-27 (Sorting nexin-27)
- htz-1 (Histone H2A.V)
- dpy-27 (Chromosome condensation protein dpy-27)
- lgl-1 (Lethal giant larvae homologue 2 domain-containing protein)
- nrde-3 (Nuclear RNAi defective-3 protein)
- cbp-1 (Protein cbp-1)
- daf-19 (RFX-like transcription factor daf-19)
- tlk-1 (Protein kinase domain-containing protein;Serine/threonine-protein kinase tousled-like 1)
- pha-4 (Defective pharyngeal development protein 4)
- mbk-2 (Dual specificity tyrosine-phosphorylation-regulated kinase mbk-2)
- ced-9 (Apoptosis regulator ced-9)
- let-526 (ARID domain-containing protein)
- pkn-1 (protein kinase C)
- inx-3 (Innexin-3)
- nono-1 (NOPS domain-containing protein;RRM domain-containing protein)
